Non-syndromic orofacial clefts
Homo sapiens, miEAA, MNDR precursor

microRNAs (6):
- hsa-mir-17
- hsa-mir-19a
- hsa-mir-19b-1
- hsa-mir-20a
- hsa-mir-3649
- hsa-mir-92a-1
